microRNA set: AEN
Species: Homo sapiens
Database: miEAA, NPInter mature

microRNAs (30):
- hsa-miR-101-3p
- hsa-miR-1271-3p
- hsa-miR-1275
- hsa-miR-1278
- hsa-miR-142-3p
- hsa-miR-182-3p
- hsa-miR-186-3p
- hsa-miR-193b-3p
- hsa-miR-212-5p
- hsa-miR-27a-3p
- hsa-miR-27b-3p
- hsa-miR-3065-3p
- hsa-miR-3184-3p
- hsa-miR-3185
- hsa-miR-362-5p
- hsa-miR-371a-3p
- hsa-miR-373-3p
- hsa-miR-4278
- hsa-miR-497-3p
- hsa-miR-500b-5p
- hsa-miR-503-3p
- hsa-miR-508-3p
- hsa-miR-510-5p
- hsa-miR-548o-3p
- hsa-miR-570-3p
- hsa-miR-616-3p
- hsa-miR-625-3p
- hsa-miR-7-1-3p
- hsa-miR-7-2-3p
- hsa-miR-96-5p
